Disease: lung carcinoma
Species: Homo sapiens
Database: Alliance of Genome Resources disease annotations
Description: A lung cancer that has material basis in abnormally proliferating cells derives from epithelial cells and is located in the lungs and has symptom cough and has symptom chest discomfort or pain and has symptom weight loss and has symptom hemoptysis.
Identifier: DOID:3905
Synonyms: carcinoma of lung
Parent terms: is a lung cancer; is a carcinoma
Child terms with annotated genes: lung pleomorphic carcinoma (2); lung non-small cell carcinoma (385); lung small cell carcinoma (42); asbestos-related lung carcinoma (3)
Further genes annotated only to more specific terms: 387
Evidence codes: IAGP association of genotype and phenotype; IDA direct assay; IEA electronic annotation; IEP expression pattern; IGI genetic interaction; IMP mutant phenotype

Associated genes (27):
- TUBA1B (tubulin alpha 1b): implicated via orthology, IEA based on TUB3 (Sce)
- FOXA1 (forkhead box A1): implicated, IMP PMID:31221478
- DNMT1 (DNA methyltransferase 1): implicated via orthology, IEA based on Dnmt1 (Rno)
- ERCC1 (ERCC excision repair 1, endonuclease non-catalytic subunit): implicated via orthology, IEA based on Ercc1 (Rno)
- DNMT3A (DNA methyltransferase 3 alpha): implicated via orthology, IEA based on Dnmt3a (Rno)
- TUBA3E (tubulin alpha 3e): implicated via orthology, IEA based on TUB3 (Sce)
- CYP24A1 (cytochrome P450 family 24 subfamily A member 1): implicated, IAGP PMID:22797725
- APOE (apolipoprotein E): implicated, IAGP PMID:24175756
- TUBA3D (tubulin alpha 3d): implicated via orthology, IEA based on TUB3 (Sce)
- CTNNB1 (catenin beta 1): implicated via orthology, IEA based on Ctnnb1 (Rno)
- MAP2K7 (mitogen-activated protein kinase kinase 7): implicated, IAGP PMID:27028764
- TUBAL3 (tubulin alpha like 3): implicated via orthology, IEA based on TUB3 (Sce)
- MLH1 (mutL homolog 1): implicated via orthology, IEA based on Mlh1 (Rno)
- TUBA3C (tubulin alpha 3c): implicated via orthology, IEA based on TUB3 (Sce)
- MDC1 (mediator of DNA damage checkpoint 1): marker, IEP PMID:17546051
- SOX9 (SRY-box transcription factor 9): implicated, IGI PMID:31221478
- JAK2 (Janus kinase 2): marker, IEP PMID:26397387
- TUBA1C (tubulin alpha 1c): implicated via orthology, IEA based on TUB3 (Sce)
- CTNNA1 (catenin alpha 1): marker via orthology, IEA based on Ctnna1 (Rno)
- ARHGAP44 (Rho GTPase activating protein 44): marker, IEP PMID:28527113
- ACE (angiotensin I converting enzyme): marker, IEP PMID:183595
- TUBA4A (tubulin alpha 4a): implicated via orthology, IEA based on TUB3 (Sce)
- MUC4 (mucin 4, cell surface associated): marker, IEP PMID:11596032
- TUBA1A (tubulin alpha 1a): implicated via orthology, IEA based on TUB3 (Sce)
- CHRNA3 (cholinergic receptor nicotinic alpha 3 subunit): implicated, IAGP PMID:24337855
- STRAP (serine/threonine kinase receptor associated protein): implicated, IDA PMID:16778189
- CRKL (CRK like proto-oncogene, adaptor protein): marker, IEP PMID:16391854
